Gene list: Dopamine
Species: Homo sapiens
Database: Harmonizome dataset DrugBank Drug Targets
Description: Catechol in which the hydrogen at position 4 is substituted by a 2-aminoethyl group. (Chemical Entities of Biological Interest Ontology, CHEBI_18243)
Link: http://www.drugbank.ca/drugs/DB00988
Set type: drug
Association: protein-drug associations by manual literature curation
Measurement: association by literature curation

Genes (19):
- DRD5 (dopamine receptor D5)
- SLC22A2 (solute carrier family 22 member 2)
- COMT (catechol-O-methyltransferase)
- DRD1 (dopamine receptor D1)
- SLC6A4 (solute carrier family 6 member 4)
- DRD3 (dopamine receptor D3)
- SLC22A5 (solute carrier family 22 member 5)
- SLC22A1 (solute carrier family 22 member 1)
- SLC22A3 (solute carrier family 22 member 3)
- MAOA (monoamine oxidase A)
- HTR1A (5-hydroxytryptamine receptor 1A)
- SLC6A2 (solute carrier family 6 member 2)
- MAOB (monoamine oxidase B)
- POU5F1 (POU class 5 homeobox 1)
- DRD2 (dopamine receptor D2)
- DRD4 (dopamine receptor D4)
- HTR7 (5-hydroxytryptamine receptor 7)
- SLC6A3 (solute carrier family 6 member 3)
- DBH (dopamine beta-hydroxylase)
